Hypotension NOS
Homo sapiens, Enrichr library PheWeb 2019

Set type: genes mapped to variants associated with a trait
Resource: http://pheweb.sph.umich.edu/

Genes (24):
MATN2, TBCD, TMEM165, DMRT2, NIBAN1, STEAP1B, CDH11, SOX3, PRIM2, ASRGL1, MAD2L1, FOXB1, EPHA8, SCGB1D2, SCGB1D4, TCL1B, BCAT1, PRDM5, RBFOX3, PPFIA2, CFAP299, TMEM131L, PAPPA2, ATXN1
